neural stem cell
Homo sapiens, Harmonizome dataset TISSUES Text-mining Tissue Protein Expression Evidence Scores

Neural stem cells are the multipotent stem cells that generate nerve cells. However, since the early 1990s, neural stem cells have been isolated from the adult brain as well as fetal brain tissues. Stem cells in the adult brain are found in the areas called the subventricular zone and the ventricle zone. Another location of brain stem cells occurs in the hippocampus, a special structure of the cerebral cortex related to memory function. Stem cells isolated from these areas are able to divide and to give rise to nerve cells and neuron-supporting cell types in culture. (BRENDA Tissue and Enzyme Source Ontology, BTO_0002881)

Set type: tissue
Association: protein-tissue associations from automated text-mining of biomedical literature
Measurement: association by text-mining

Genes (806):
NES GFAP DCX SOX2 ASCL1 NOTCH1 FGF2 RBFOX3 OLIG2 PROM1 PAX6 SHH HES5 BDNF NEUROG2 SOX1 NR2E1 VSX2 NEDD4L GDNF NEDD4 NUMB NEUROG1 MAP2 NEUROD1
FABP7 TH REST MSI1 CNTF DES ATOH7 HES3 NANOG NTF3 MRAP KLF4 RHO FGF1 NGF STAT3 GALC FUT4 ENO2 HES1 NOG BMI1 POU4F2 RCVRN NCAM1
AKT1 CASP3 OLIG1 CRX NKX2-2 SOX3 TP53 FOXG1 OTX2 RBPJ GLI1 ISL1 CCND1 BMP4 RELN NEDD9 SOX11 H3-7 PSEN1 H3-3B H3-3A GSX2 LHX2 PCNA FGF8
SYP CXCL12 UBE2S SOX10 WNT3A LMX1A CREB1 ASPM PTEN EGFR UBA3 DLL3 HDAC9 DLL1 MNX1 ID4 TRIM32 PTCH1 SOX4 CYTL1 MTOR ID2 MELK NEUROD2 SIX3
SMO MBP VEGFA TUBG1 EMX1 CDH2 EN1 IGF1 CALB1 GJA1 DLX2 FGFR1 SIX6 JAG1 SIRT1 MC1R TLE1 PDGFRA NEFM NDN APP PAFAH1B1 THY1 SYN1 EMX2
ELAVL3 HELT EZH2 FN1 NUMBL UBE2K RCOR1 CHAT TBR1 KDM6B RLBP1 PITX3 NSMCE3 CALB2 CEND1 CXCR4 FEZF2 NGFR ZNF503 MAP1B GLI3 NRL CHRDL1 BMP2 ID1
DNMT3B WNT3 RTN4R INSC GRM5 DNMT1 SLC1A3 CDKN1C CDK5RAP2 PROX1 NEUROD4 C2orf80 MRPS18A HES7 CPAP TMEM59 HGFAC LMX1B SENP8 CDKN2A CRB2 SOX9 AIF1 NCAN DVL2
GLB1 MCM7 ATM CD34 HES6 MAPT CDKN1B SOX21 ZNF558 ATF5 SRY MCM2 MIR137 RNF113A DNTT WDR62 SGK1 BEND6 WNT1 PRDM4 PHACTR4 FOXN4 BAX DKK1 CDKN1A
CD44 ARHGDIG TNC GAP43 ABCG2 EFNB1 OTX1 POU4F1 POU5F1 NDFIP1 NOTCH4 RTN4 HIF1A MECP2 ONECUT2 BCL11B GSK3B CRB1 CCND2 GLI2 MSI2 DCHS1 CCDC126 CPNE5 EPHB3
APAF1 TSPO SNAPC3 VWC2L ADGRG1 ASXL1 AXIN2 GPM6A HNF4A MAP4 MARK4 PTPRZ1 CCDC141 PRKN INS DNMT3A KRT15 DICER1 EFNB3 RBFOX1 EFNB2 PTN NOTCH3 GAD1 TERT
EPHB2 CNP MCFD2 NDEL1 NEDD1 FOXJ1 OPN1SW ZBTB45 MSX1 CSPG4 MAG VSX1 ZDHHC5 EPHA4 LGALS1 POU3F2 CD24 PVALB MECOM HEY1 UBE3A EFNA2 GRAP2 CLN3 OMG
KLF10 RB1 MCPH1 KAT6B STMN2 FOXD4L1 PALS1 BCL2L1 ID3 EFS DACH1 SHCBP1 FAT4 NLGN4X CDK5 FGFR2 HMGA2 NEFH DYRK1A NEFL HDAC2 MYCN SRGAP3 ADCYAP1 THOC2
TGFB1 NPC1 RYK UBE2M FEZF1 E2F3 NEUROD6 ZFTA CDY1 LRRK2 SMARCA2 PAX2 ZNF25 EPOR HDAC1 SHC1 ADAM10 MTMR4 UPF3A AGPS GPC4 EIF2AK3 CCDC88A NRBP2 JAK2
ITCH POU3F3 KDM1B NPDC1 BIRC5 ERBB4 SCRT2 ELAVL2 KDM4C TSSC4 AMBRA1 CACNG7 FUT9 NOTCH2NLA GPR17 PTPN11 STIL DHX30 ACBD3 FRS2 ZBTB33 MEIS1 NOTCH2 IL6 TMEM50B
SMARCC1 FBXW7 BECN1 SLC1A2 BANF1 IGF2 GNL2 TNFSF10 STAU2 MEIS2 PHACTR2 DKK3 LEF1 PRDM12 WWP2 FOXP2 NFIX POU3F1 NEIL3 SLC25A33 MAGEH1 POU3F4 CHD7 HRAS SRRT
GMNN TYRO3 PARD6A METRN CDK5RAP3 NPAS3 RTTN EMG1 AIFM1 TXLNA SMARCA4 CDK2 SGPL1 ZIC1 FOXD4 DNAJC2 CTDSP2 YAP1 SOCS3 PPP4R3A FZD9 SHC3 CUL4B FOXA2 MIRLET7B
FKBP8 CTDNEP1 TCF7L1 PLK1 MYT1 CDC27 APBB1 SKAP2 ANGPT2 NCOR1 NAP1L2 JUN SNRPN CDK4 FGF20 SIRT2 CSRNP1 BCAR1 ALPL EGFL7 ACTL6A AQP4 L1CAM PAX3 ATOH1
SP8 WNT5A AIPL1 EOMES NRG1 EPM2AIP1 IFNB1 DLL4 CASP9 NDE1 ELAVL4 S100B CD164 MARCHF5 CSPG5 ALPG NR3C1 ALPP PTBP2 NRCAM RIMKLB MED31 SOX8 NF1 CNR1
SMAD4 FOXO3 GNL3L DUOXA1 HTT USH2A GRM4 DLK1 MED26 SOX6 LRP6 PSPN FGFR3 ZHX2 BYSL DISC1 TRA2B NTF4 NFIB CINP ADAM17 CDC42 LAMB2 SOX13 P2RY10
ROCK2 ISX COX8A TCF4 HMX2 GFRA2 ROM1 SOD2 PHF5A KCNIP3 OTUB2 PHF10 CNTFR STRADA HEY2 NTN1 CST3 KCTD11 NR2E3 TCOF1 EDNRB ULK3 HUWE1 PSME3 TNF
CACNG4 ST7L NR4A2 RET CDY1B TPP1 RICTOR IL1B BSX FLT4 MAPK7 TRRAP FIZ1 IGHMBP2 PARD3 NRTN APOE PALMD NUDC ZNF804A CHST11 CTDSP1 SETD1B CDK1 WNT2B
CUL3 DMRTA2 MAPK3 MDK DBX1 TULP3 CCL2 FLT1 ESCO2 PPP1R1B PDCD7 CAMSAP1 CEP152 GABRG1 FZD1 SYNGR3 HDAC3 AXIN1 NID1 RAC1 ACTG1 CCNB1 CAPZA2 BMPR1B GAD2
NELL2 ARL6IP1 ARL4D DVL1 FZD2 DGCR8 TRIM61 DGCR2 P2RX7 SORL1 POU5F1B FGFR4 DLG4 CCR4 LOX SEL1L CDC25A RHPN2 INSM1 SMARCE1 CAMK2A RAX2 ARRDC3 APLP2 UPF3B
CNKSR2 GJC1 GSX1 UMODL1 GNL3 ACTB PRDM8 PRDM6 TP73 DDIT4 PPT1 PRC1 CCNE1 DTX1 BMP7 SPC24 SLC22A4 DLX1 TSC2 RAC3 NFIA TRIM3 ETFA CA13 NEO1
PBK ARHGEF18 VHL CCR2 CHEK1 ZNF423 CRYAB PTPN12 MOG ITGB1 MAD1L1 SRPRB TLE4 RCC1 MPRIP WDR13 KCNJ8 IRX6 CDR2L ASPA NKX6-2 HSF5 NKAP UBB PSPH
USP2 MIR210 SERPINF1 FOXI2 IGF1R APLP1 TAF4 BACE1 FFAR1 ROCK1 MIRLET7A3 CNTROB PATJ CADPS RAX SETD1A SUFU CUL1 LAMC1 KIAA1549 YWHAH PAX7 PDXK CHMP3 GAL
WNK1 MIR17 SHOC2 STAG1 XRCC2 NXPH1 TREM2 GPM6B CTSA BBC3 RBX1 GRIN2B FST WNT7B HMGB1 ZFHX4 UTF1 CHRD ANGPT1 NFIC GRIA1 MAPK8 FAAH SOX12 LIFR
ALDH1L1 HDAC5 SMAD2 KLK8 MFSD8 TCF12 P4HA3 CNN1 ZIC3 PLAGL1 HEYL RGMA ENG SMARCAD1 PRNP IDH1 WWTR1 HSF1 EFNA3 CPSF6 DSCAML1 TNR CTCF SOD1 MITF
APCDD1 CDH13 ACHE MIR93 PSAP FZD8 STIP1 KAT2A PLP1 QKI H2AX PTPRD TAF12 MMP2 WNT7A LINGO1 GJD2 MAPRE3 IL1R1 SOCS2 PPY DLX5 INA ST8SIA4 EDA
LASP1 CKAP4 HIVEP2 ARHGDIA LIMK2 EPB41L1 CIRBP OPN4 GDF11 SALL3 SYCP3 ABI1 NDP NRARP NUB1 TGIF2 TLL1 PAF1 RBP3 PTPRK PRPH2 MCM6 SFRP2 PTPRE BEST2
TCF7 EFHD1 SLBP TNFRSF14 TFEC RORB MARCKSL1 EYA2 THRSP FOXRED1 PDE6B ONECUT1 STK3 XPO1 FSCN3 BNIP3 FSCN2 LGR5 ATG7 RPE65 PTPRG HLA-B LHX9 STK26 PRIM1
SEBOX GNB3 LHX4 BHLHE22 EPHA5 LHX6 PTPRB NPM1 CCNE2 ZIC2 STOM IHH GDF6 CCND3 TUB ATIC PODXL PPP1R12A GUCY2D EYA1 FSCN1 CDH4 GRK1 NOX4 PRKDC
IL31RA GLUL PDGFRB EXTL3 PTF1A NOVA2
